Organism: Homo sapiens
Source: Alliance of Genome Resources disease annotations
Evidence codes: IAGP association of genotype and phenotype; IDA direct assay; IEA electronic annotation; IEP expression pattern; IMP mutant phenotype

Associated genes (12):
- ABCA3 (ATP binding cassette subfamily A member 3): implicated via orthology, IEA based on Abca3 (Mmu) | implicated, IAGP; IMP PMID:27516224
- CCL4 (C-C motif chemokine ligand 4): marker, IEP PMID:19046553
- CSF2 (colony stimulating factor 2): implicated via orthology, IEA based on Csf2 (Mmu) | implicated, IDA PMID:9763547; IDA PMID:11179134; IDA PMID:21478218
- CSF2RA (colony stimulating factor 2 receptor subunit alpha): implicated via orthology, IEA based on Csf2ra (Mmu) | implicated, IAGP
- CSF2RB (colony stimulating factor 2 receptor subunit beta): implicated via orthology, IEA based on Csf2rb (Mmu) | implicated, IAGP
- DEFB1 (defensin beta 1): marker, IEP PMID:17000097
- DEFB4A (defensin beta 4A): marker, IEP PMID:17000097
- MARS1 (methionyl-tRNA synthetase 1): implicated via orthology, IEA based on MES1 (Sce)
- SFTPA1 (surfactant protein A1): marker, IEP PMID:12612307; IEP PMID:8652189
- SFTPB (surfactant protein B): implicated, IAGP; IAGP PMID:10378403; IDA PMID:28581337 | marker, IEP PMID:12612307; IEP PMID:16042774
- SFTPC (surfactant protein C): implicated, IAGP
- SFTPD (surfactant protein D): marker, IEP PMID:16849999; IEP PMID:19046553

Disease: pulmonary alveolar proteinosis
A lung disease that is characterized by abnormal accumulation of surfactant occurs within the alveoli, interfering with gas exchange.
Identifier: DOID:12120
Synonyms: Pulmonary Alveolar Proteinoses
Parent terms: is a lung disease
